ZNF724 (Homo sapiens): relations recorded in curated interaction databases

ZNF724 interacts with ANKRD36B (BioGRID) [PMID 33961781]; ANOS1 (BioGRID) [PMID 33961781]; APP (IntAct/BioGRID) [PMID 28514442, 33961781]; CBX5 (IntAct) [PMID 20562864]; CDX1 (IntAct/BioGRID) [PMID 28514442, 33961781]; DHRS2 (IntAct/BioGRID) [PMID 30021884]; FAXC (BioGRID) [PMID 33961781]; FBLN5 (BioGRID) [PMID 33961781]; FGFBP1 (BioGRID) [PMID 33961781]; H1-6 (IntAct/BioGRID) [PMID 28514442, 33961781]; KLF16 (IntAct/BioGRID) [PMID 35140242]; LHX1 (IntAct/BioGRID) [PMID 35140242]; LHX2 (IntAct/BioGRID) [PMID 35140242]; LMNA (IntAct/BioGRID) [PMID 29568061]; LTBP2 (BioGRID) [PMID 33961781]; LTBR (IntAct/BioGRID) [PMID 26186194, 28514442, 33961781]; NAA40 (BioGRID) [PMID 33916271]; NOP2 (BioGRID) [PMID 33961781]; NOTCH2 (BioGRID) [PMID 33961781]; PRKACA (BioGRID) [PMID 35271311]; PRNP (BioGRID) [PMID 36543142]; PURG (BioGRID) [PMID 33961781]; RPL11 (BioGRID) [PMID 33961781]; RPL26L1 (BioGRID) [PMID 33961781]; RPL27A (BioGRID) [PMID 33961781].
ZNF724 interacts with RPL28 (BioGRID) [PMID 33961781]; RPL7L1 (BioGRID) [PMID 33961781]; RPS16 (BioGRID) [PMID 33961781]; TEX19 (BioGRID) [PMID 33961781]; TIMM50 (IntAct/BioGRID) [PMID 28514442, 33961781]; TRIM28 (BioGRID) [PMID 35271311]; VIRMA (BioGRID) [PMID 29507755]; ZKSCAN8 (BioGRID) [PMID 33961781]; ZNF460 (BioGRID) [PMID 33961781]; ZNF467 (BioGRID) [PMID 33961781]; ZNF512 (IntAct/BioGRID) [PMID 28514442, 33961781].